eye-antennal disc development (GO:0035214)
Drosophila melanogaster, FlyEnrichr library GO Biological Process GeneRIF Predicted zscore

Set type: genes predicted for the term from their co-expression with genes already linked to it

Genes (62):
18w, Acn, AGO1, aop, B-H1, B-H2, bowl, br, Cad99C, ci, Cirl, CtBP, DCP2, Dlish, dlp, drl, ds, ec, EcR, ed, emc, Fas3, fj, fra, fs(1)h,
ft, fz2, Gli, grh, hbs, heph, ihog, Inx2, Inx3, jing, kkv, kug, N, nkd, Nrx-IV, ogre, PDZ-GEF, pk, PlexB, pod1, Psi, psq, pzg, rst, sano,
sdk, Sema2b, shg, sinu, so, Src42A, tara, tkv, Tollo, trn, wg, Wnt5
